microRNA set: SEMA3A
Species: Homo sapiens
Database: miEAA, NPInter mature

microRNAs (22):
- hsa-miR-320c
- hsa-miR-1272
- hsa-miR-889-3p
- hsa-miR-641
- hsa-miR-16-2-3p
- hsa-miR-222-3p
- hsa-miR-320b
- hsa-miR-3182
- hsa-miR-135a-5p
- hsa-miR-4307
- hsa-miR-411-3p
- hsa-miR-195-3p
- hsa-miR-199b-3p
- hsa-miR-3129-5p
- hsa-miR-432-3p
- hsa-miR-223-3p
- hsa-miR-320a-3p
- hsa-miR-140-3p
- hsa-miR-199a-3p
- hsa-miR-3134
- hsa-miR-589-3p
- hsa-miR-135b-3p
